Gene class: Prostate - Prostate basal glandular cells (cell type enriched in tissue)
Species: Homo sapiens
Database: Human Protein Atlas

Genes (161):
KIAA1217, GGA2, SORL1, C1orf74, MGST2, AP3B2, LMTK3, HDHD5, PATJ, LRATD2, WNT3A, ERCC6, DSP, SOX9, TIMCC, ZNF396, SLC67A2, MBD6, ARK2C, NOS1, TRMO, NTF4, EFNB3, CHD7, SURF2,
PIGO, PRRG4, DLG5, ZSCAN16, CHST4, SCNN1B, TG, KLC3, SETD6, FANCF, SALL3, TST, MIX23, JUP, MUC15, TP63, TMEM237, SSTR5, GLS2, PLXNB1, ALOXE3, DUSP28, ZNF587B, EGFR, SLC1A5,
JMJD7, KRTCAP3, NUP43, DUS3L, SYT12, GCLC, OR7C1, TF, SRSF6, CYP2R1, KLK10, TP73, NSMCE4A, KRT5, TRPV4, JAG2, MCTP2, ZNF57, TFIP11, OR7A5, RELCH, WNK2, PEX11B, CCDC57, ZNF888,
CNKSR1, NRG1, HEATR5B, CTNS, DNAH11, TIGD2, ZSCAN25, RNPEP, TNS4, CDCA7L, DLK2, TMEM63A, TRUB2, PHF8, RETREG2, COL17A1, KRT17, ASCL2, SV2C, CHAD, FLRT3, PLEK2, PTPN3, CCNI2, HIP1R,
C2orf15, YJU2, BAIAP3, GRAMD2A, CCNF, OVCH2, QARS1, PKP2, MYO6, USP31, IRX3, SCNN1A, ANKEF1, NTN1, PAK5, ABCC3, NTN4, RNASE7, THSD4, LPCAT3, WNT8B, IRX5, FHIP1A, CTNND1, MEGF6,
ACSF2, KRT23, TFAP2C, GCC1, CARD14, LSR, PROSER1, PIGM, INPP5J, CYP4F11, GOLT1A, AGFG2, KISS1, ABCF3, HAP1, ZNF212, ZNF552, SARS2, IL22RA1, PTCD1, PGBD2, ZNF33A, ITPRIPL1, SCNN1G, CTSV,
LNX2, NR2E3, EPHA1, CDC42BPG, DHRS13, HSBP1L1, DHX32, LRP4, TMEM101, SLC9A8, HNF1B
